Organism: Candida parapsilosis CDC317
Source: Gene Ontology annotations
Aspect: molecular function
Evidence codes: IEA electronic annotation

Genes annotated directly (1):
- AKR1 (palmitoyltransferase): enables, IEA

GO term: protein-cysteine S-palmitoyltransferase activity
Catalysis of the transfer of a palmitoyl (systematic name, hexadecanoyl) group to a sulfur atom on the cysteine of a protein molecule, in the reaction hexadecanoyl-CoA + L-cysteinyl-[protein] = CoA + S-hexadecanoyl-L-cysteinyl-[protein].
Identifier: GO:0019706
Parent terms: is a palmitoyltransferase activity; is a protein-cysteine S-acyltransferase activity
